# SNARE complex disassembly

Organism: Saccharomyces cerevisiae S288C
Source: Gene Ontology annotations
Aspect: biological process
Evidence codes: IBA biological aspect of ancestor; IDA direct assay; IEA electronic annotation; IMP mutant phenotype

The disaggregation of the SNARE protein complex into its constituent components. The SNARE complex is a protein complex involved in membrane fusion; a stable ternary complex consisting of a four-helix bundle, usually formed from one R-SNARE and three Q-SNAREs with an ionic layer sandwiched between hydrophobic layers.

Genes annotated directly (3):
- SEC17 (alpha-soluble NSF attachment protein SEC17): involved in, IDA PMID:18650938; IDA PMID:9425154; IBA
- SEC18 (AAA family ATPase SEC18): involved in, IDA PMID:18650938; IDA PMID:9425154; IEA
- YPT1 (Rab family GTPase YPT1): involved in, IMP PMID:9157884

Identifier: GO:0035494
Parent terms: is a protein-containing complex disassembly; part of vesicle-mediated transport
